# positive regulation of hair follicle development

Organism: Homo sapiens
Source: Gene Ontology annotations
Aspect: biological process
Evidence codes: IDA direct assay; IEA electronic annotation; ISS sequence or structural similarity

Any process that activates or increases the frequency, rate or extent of hair follicle development.

Genes annotated directly (2):
- NUMA1 (nuclear mitotic apparatus protein 1): involved in, ISS; IEA
- FST (follistatin): acts upstream of or within, IDA PMID:12514121

Genes annotated directly: involved in, IEA (5):
- HPSE (heparanase)
- TRADD (TNFRSF1A associated via death domain)
- TNF (tumor necrosis factor)
- KRT17 (keratin 17)
- FOXN1 (forkhead box N1)

Further genes annotated to more specific terms (3):
GAL TGFB2 WNT5A

Identifier: GO:0051798
Synonyms: up regulation of hair follicle development; up-regulation of hair follicle development; upregulation of hair follicle development
Parent terms: is a positive regulation of developmental process; is a positive regulation of multicellular organismal process; is a regulation of hair follicle development
Regulates: positively regulates hair follicle development
Child terms with annotated genes: positive regulation of hair follicle maturation (3)
